GO term: K11-linked deubiquitinase activity
Species: Sus scrofa
Database: Gene Ontology annotations
Description: Hydrolysis of a ubiquitin unit from a ubiquitinated protein linked via the Lys11 residue of ubiquitin.
Identifier: GO:0180017
Parent terms: is a deubiquitinase activity
Aspect: molecular function
Evidence codes: IEA electronic annotation

Genes annotated directly (1):
- USP9X (ubiquitin specific peptidase 9 X-linked): enables, IEA
